Organism: Homo sapiens
Source: Human Reference Atlas ASCT+B tables
Organ: allen brain
References: Siletti, Kimberly et al. 2022. "Transcriptomic diversity of cell types across the adult human brain." bioRxiv. https://doi.org/10.1101/2022.10.12.511898; https://doi.org/10.1101/2022.10.12.511898

Gene markers (3):
- IFNG-AS1 (IFNG regulatory antisense RNA 1)
- CTB-57H20.1
- AE000661.37

Cell type: DLNP_90, allen brain
Located in: cerebral cortex
